Gene set: PMC9634663-DataSheet10.xlsx-K562-MYC-AID RNA-Seq 1326 MYC
Species: Homo sapiens
Database: Enrichr library Rummagene transcription factors
Study: PMC9634663
Set type: gene sets mined from supplementary tables of open-access papers
Resource: https://rummagene.com/

Genes (1290):
FBXO31, TSLIG3A, MARVELD1, FBXL5, PRNP, USP3, MANBAL, PWP2, IKBIP, BOLA2B, SRXN1, TXNDC5, U2AF2, SRSF8, CCT6A, FASTKD4, RPL13A, COPS2, ZBTB7A, PWWP2B, MRPL30, PES1, SLC16A6, BOLA3, SLC46A1,
POLDIP2, SLC25A15, EIF5B, KIF1C, NTAQ1, USP31, IFNGR2, C2CD2L, METTL13, PRMT5, TRMT61A, MRPS6, IARS1, TRAF7, ENO1, SUV39H2, POLR3E, TATDN2, AMMECR1L, TGIF2, DCAF4L1, YTHDF1, PLK3, SLC29A1, EXOSC2,
YBX1, LDHB, SYNCRIP, MRPL32, SOX4, MTPAP, PGAM4, SPR, NOP16, CAPN15, PRDM12, POLR2F, VARS1, EIF6, TRIP13, PFAS, FUCA2, TRNT1, NR1D1, NDC1, ANKRD40, AGAP3, RPL9, SERBP1, APPL1,
RIOK1, PSEN2, MCUR1, PARL, PARP1, NIPSNAP3A, RNPS1, PGK1, GRWD1, DIS3, EIF3H, LRFN4, CENPX, HNRNPA1L3, ZNG1B, ATL2, POGK, COX14, BCCIP, CDCA7, RPLP0P6, PRPS2, UBA52, LRRFIP1, RRAS2,
SUN2, SRI, CD81, TRABD, DUSP7, CMTM7, PDCD5, PDSS1, HNRNPAB, PPP2R2A, RDH13, SNRPE, TRIB1, SLC5A3, TAF1D, RPL24, ADO, MICOS10, SLC19A2, UBE2Q2, MRPL3, DCTD, RPS15, DDX31, GNL3L,
UTP23, M6PR, POU4F1, EBNA1BP2, RPS12, TOMM20, CRCP, HDGF, CCT5, NME1-NME2, CYB5D1, PPIL1, GUK1, RPS5, FKBP7, WDR3, ELL, PANX1, PYURF, UFM1, PFDN2, GJA1, ASPNAT, HBA2, FASN,
OGFOD1, RPS18, KLHL23, PPIF, WDR4, ATG16L1, UTP6, AK6, EIF1AX, CAMTA1, AKR1A1, RPL17, RAN, SNRPA1, MZT2A, ZFP36L2, FOXRED2, RITA1, TIMM13, HS3ST3A1, SERF1A, SF3A3, ASB6, RSL1D1, RPL23,
PPAN, ZNF503, PTRH2, TSR1, ACTR5, POP1, COPRS, ELOA, PLEKHB2, RPL18A, GNL3, POLR3D, ABCF2-H2BK1, TIMM8B, PABPC4, PGRMC2, TMEM123, PAICS, ZPR1, ZNF202, CRAMP1, NT5DC3, MTSS2, NOB1, PTPRF,
ANP32A, PALB2, ZNF746, RPL4, CD55, EIF3A, TIMM8A, PRELID1, KLHL8, ZMYND19, CHCHD10, WIZ, DEXI, RPS4X, CSNK2A3, ABCF2, TAF1C, MRPS35, SLC7A5, BCAR3, EI24, CLEC2D, RBFA, METTL8, PEX5,
EMC2, EIF3E, NR1D2, CAMKK2, TMEM126B, GTPBP3, IFI30, RRP15, COX20, GSPT1, UBALD1, EIF3I, YTHDF2, SRFBP1, RPL14, NOL4L, UNG, NOL7, RPL7L1, NAA15, STX2, RPL32, SAMD1, SLC39A8, FJX1,
PER2, TXLNG, RPL8, AUP1, TMEM158, MRTO4, FBL, HMOX2, ZNHIT6, PABPC3, LSM10, CDR2, URI1, CDC37, TXNL4A, B4GALT2, MIEF1, MDH2, ZNF263, TRIM65, NOLC1, AMD1, PDCD2, NBN, CDC42EP1,
SLC25A32, RPL37, THOC7, NIBAN2, KBTBD7, DTNBP1, SLC29A2, CSNK1G2, ADAT2, CRTAP, CBFB, SPOUT1, PGPEP1, SLC7A1, CAD, SRM, USP10, SLC3A2, NPM3, BYSL, CARNMT1, ACP1, TRMT11, SNRPD2, RPS27A,
LSM7, WDR5, FGFRL1, NRARP, COCH, MAK16, NUP107, RPL22, HNRNPA1L2, SF1, NUDT19, MRPS34, CNOT12, MARS2, DMAC1, RPLP0, OTUD6B, PWP1, EIF4B, GEMIN6, DCTPP1, POLR1B, POLR1F, UBAP2L, LDHA,
SLC38A5, UAP1, GNA13, ZNF239, PDXP, MNT, LMBR1, GNPDA1, ZNF398, TRIP10, TBL2, RPL36A, WDR75, TCF3, RGS10, SNAI1, KIF23, WDR74, ZNF770, GPX4, EPCAM, ZBTB24, ZNG1F, DGKE, CEBPZ,
DCAF4, ADORA2B, LRRC58, NACC2, NCLN, FLAD1, NR2C2AP, ECHS1, TLE3, MOCS3, WT1, ETF1, USP7, FASTKD3, GAR1, RPL3, NDUFAF4, POLR1G, TYW2, ZFP42, DNPH1, CCNB1IP1, B4GALNT4, EEPD1, EFTUD2,
MRPL17, PIGW, TFAM, TXN, RPL23A, AHCY, TMEM267, MTA1, AP1AR, PTDSS1, PFKP, CNPY3, SSBP4, EIF3CL, TXNRD1, TMBIM1, NUP35, UBL4A, BTF3, FRAT2, CNDP2, PPAT, CIPC, SDHAF1, NAA25,
TCP1, ANAPC5, SYNGR2, YBX3, TASOR2, HSP90B2P, SLC15A4, PIP4K2B, RPS6, URB1, MRPS21, SNRPD1, RANBP1, TOMM7, RPL21, TMA16, NME2, KLF13, PITPNB, NACA, ARMC6, RPUSD4, RPS29, BEND3, COPS9,
UQCRHL, GAB2, NSUN5P2, HES6, MLLT1, CHD1L, NAA50, ZBTB9, CACTIN, THUMPD2, RPS24, CCT2, NLN, DAZAP1, RPS11, TSFM, CTU1, NOP58, SYBU, RPL19, RPL10A, SRPRB, RPS8, SLC25A36, RPL7A,
NUP42, RPN2, NKRF, ZNG1A, MRPL42, CDK5R1, FTSJ1, NSUN2, PRDX4, BICD2, POLR2D, BFAR, ENDOD1, TCERG1, PCID2, ANKRD16, PDCD11, CNBP, FAU, MIDEAS, COX5A, SLC35B4, SRF, PUS7, CENPV,
SOX8, PSMA5, STMN3, PSMG4, ZNF696, SLC17A7, PEBP1, PDCL3, PABPC1, ZNF598, DICER1, NT5C3A, FOXN2, EIF3B, EIF3M, MTERF3, ZBTB10, SLC38A1, RABEPK, EIF2A, TMEM177, PPRC1, MIF, RIPK2, KCNG3,
MICU1, RPL15, C1QBP, GRPEL1, DHRS13, DHCR7, TMED5, NEIL2, POLR1D, RAB29, POLR1H, SLC35F2, SLC43A3, SOD2, REEP5, ARMC10, LRRC59, SLC16A1, LENG8, LSG1, DNAJC2, DDX55, TNPO2, RPL27, ZNF639,
ESRRA, QDPR, MAFK, RPS26P11, NMD3, MEX3A, PPP1R14B, WDR36, TIMM23, YDJC, NR2F6, SLC25A22, NSA2, GNAS, RPS16, ZC3H15, UQCR11, NOAZFP, MPHOSPH9, SDHAF3, DNAJC25-GNG10, NOC3L, COA6, PRXL2C, TIMM23B,
TIMCC, NAT10, REPIN1, SLC5A6, RPL36, XPO6, STARD7, RHOV, UQCC6, UCK2, CCDC8, FAM89A, BAG5, FLVCR1, DUSP14, ANP32CP, BAG2, TNPO1, GGCT, TRMT10C, MXRA7, NSUN5, MRPS25, MBLAC2, TLCD3A,
MLEC, RPL11, AIF1L, ZNF668, FAM120A, NUDT3, EIF5A, SCO1, AIMP1, NOPCHAP1, FBRSL1, ZIC5, IMPDH1, DHX37, SEH1L, TFDP1, GAB4, LRRC61, AIMP2, DDX28, EIF1AY, ZNF593, SMIM10L1, PRSS21, EIF2S3B,
TMEM109, TMEM147, DUS1L, SLC41A3, PSAT1, TTLL12, RPSA2, POFUT1, MRPL50, SINHCAF, SYNGR3, METTL1, FOXO1, CHCHD4, AK4, RBM25, DYRK2, CCNQ, PER1, FKBP4, RAB11FIP5, PA2G4, RASL11B, PDK1, NADK,
SLC35E1, HYPK, DKC1, TMEM38B, TMEM192, DCAF17, NDUFAF3, PPM1G, NIP7, TMEM64, MRPL15, EIF3D, SLIRP, CTSC, DPH7, GNL2, HNRNPDL, LARP1B, POLR3H, SLC25A19, MTHFD2, SDAD1, TOMM40, CTCFL, GATC,
CCT8, PMM2, NDUFV3, PNPT1, SLC25A39, PYCR1, UBE2O, HEATR1, KAT2A, JAGN1, PARK7, MYCL, MIX23, DESI1, GNB4, GLRX3, AK2, PUS3, CTPS1, YWHAE, CYP27B1, ARHGDIA, HMGA1, PSME3, HDDC2,
RPS3A, DBF4, TOP1MT, HEMK2, BAG1, EIF4A3, TBX1, TRIP6, COG2, JPT2, AUNIP, MAD2L1, NOL6, WDR12, UBIAD1, RIOX2, NELFCD, FARSB, CCT3, XPOT, DENR, MXI1, KNOP1, CPSF6, SACS,
IPO7, MZT2B, LYAR, FXN, IL15RA, RPL12, ZIC2, XPC, SIK1, INTS10, ZNG1C, GEMIN5, DHX33, NHP2, KICS2, TMEM69, NOL8, MTHFS, MTRR, RPP38, AFMID, NIPSNAP3B, CCDC86, RPS19, PRMT6,
NCBP2L, PNO1, AK4P3, IPPK, TUFM, TXNDC12, RCN2, SOX12, EXOSC6, VKORC1, TRAF4, ALDH1B1, PTCD1, YWHAG, ZC3H12A, RCC2, FABP5, ZFAND1, TKT, MIMS1, DCUN1D5, NOTUM, REXO2, NME2P1, CHSY1,
TAF1A, NAMPT, WDR46, FARSA, NLE1, HNRNPA1, AP3M2, SLC39A6, ATN1, ZNF574, KLHL21, EIF5AL1, AXIN1, NUP62, TOMM5, NCBP2, RRP8, GCLC, DDX54, PPA1, GAL, IDH3A, DNAJC25, TIMM9, NOP2,
RPL29, MRPL14, IPO4, RUVBL1, PPAN-P2RY11, DDX18, RPL22L1, PDE4A, CISD1, ONECUT2, EIF4A1, NIFK, HHEX, AAMP, HSPA4, NME1, EXOSC5, RPL13, VCPKMT, FEM1A, RALGDS, RRP12, UMPS, XPO5, RPL28,
RACK1, RPS6KB1, CDV3, AKAP1, RPS21, PUM3, RCC1, PPIA, UTP14C, EXOSC4, MGAT1, SS18L1, L3HYPDH, PLD6, MRGBP, SHMT2, TRIB3, TOMM34, KDM1A, DARS1, JADE1, FKBP1C, GATD1, LYPLA1, KCNK5,
SNRPC, WDR43, SETD6, NOP56, ZFTA, SETMAR, FOSL1, BLOC1S3, POLR1E, NFE2L3, CUL4A, ATAD3A, EEF1G, IGF2BP1, SLC25A33, HES1, MRPL34, IRAK1, MORC2, MRPL20, ZNF282, DAP3, ZMPSTE24, TMEM201, CLPTM1L,
SLCO4A1, PGAM1, OXLD1, RHEB, ADSS2, ACLY, RPL35A, CDK4, ASNS, KIF7, NELFA, HDDC3, PHLDA2, SPG21, TEX10, SNRNP70, LRRC47, STRN4, ARL14EP, REST, DLX1, PDXK, EEF1E1, RPL37AP8, SIX5,
GABPB1, BZW2, SIGMAR1, HNRNPR, GNPNAT1, RPS13, FNBP4, RPL18, EBPL, CDC25A, AP3S1, ELP2, GRSF1, PIGY, SLC25A5, CDR2L, LZTR1, KCTD15, PDCD6, E2F4, NXT1, ACTR3B, NUDCD1, JAG2, KARS1,
IMP4, PIK3R2, CFAP97, MRPS17, EMG1, PNP, MLX, TGIF1, PTMA, ARL5A, NPM1, RTL8C, AGPAT5, UTP14A, RPL6, ATP1B3, GRPEL2, KDM2B, MRRF, WDR77, PNMA8A, EIF2B1, TMEM150A, CMC2, MCPH1,
HYOU1, LETM1, RNF126, RASSF3, NSMAF, ACAT1, UTP18, RNASEH1, KCNH2, LARP1, MRPL4, SURF6, PURB, SERF1B, PHF12, OTUD4, PDCD2L, GLRX2, MPHOSPH10, ETS2, ZNF317, VDAC1, RTL8B, CLUH, RPL27A,
BTBD1, MRPL24, MCCC2, MMACHC, SBDS, GLS, NADK2, RPL26, RCHY1, SAPCD2, TMEM33, DVL1, INAFM2, POLRMT, GTPBP4, RPS26, TSPAN3, GOLIM4, DDX19A, CLP1, CYCS, RPS7, ZNFX1, DNAJA3, ENGASE,
RGS16, SSBP1, MLXIP, RPS14, CCND2, ATAD3C, RSL24D1, WDR89, FKBP1A, RPL7, DNAAF2, GPI, RPL31, GPATCH4, CEP85, QSOX2, TCTN3, LTV1, UBA2, AMPD2, ACTL6A, MAT2A, MAPKAPK5, RPLP2, CMPK1,
TMEM97, NARS1, NUFIP2, NOC2L, METTL23, FABP5P3, COA7, BID, ARRDC2, RPS17, APRT, MYBBP1A, CRLF3, CHERP, EIF4G1, CBX6, GUF1, RPLP1, DUSP3, HK2, PHB1, PTCD3, CD151, GCSH, BRIX1,
UQCC4, HSBP1, EIF2S1, PI4KA, SLC7A6, SSR3, NUCLEOLIN, PSEN1, GATAD2A, SLC25A38, CRLS1, KLF11, YRDC, EIF3J, RPF2, CCDC47, EEF1B2, U2SURP, DHX15, MECP2, MSTO1, KPNB1, IMP3, IPO5, TP53RK,
FAM78A, AEN, FASTKD2, UBE2G2, GTPBP10, POLE3, NAA20, KLF16, PLEKHF1, ZNG1E, SLC10A4, NDUFB2, NUS1, AMFR, LONRF2, UTP15, B4GALT5, RPS15A, BOLA2, DEGS1, NKAPD1, TMX2, ZNF142, RPS23, SLC18B1,
EIF3C, SOX18, COLGALT1, ITPA, GEMIN4, ERLIN1, DDX24, ARHGAP28, KCNJ8, PFN1, EEF2, DDX21, PUS1, CHST10, PRPF19, DVL1P1, IFRD2, DPH2, HADHA, UBXN8, PIM3, TOMM70, DDIAS, RIF1, RPL38,
EXOSC7, SETD4, TRIM27, ODC1, DCAF4L2, RRP9, TFDP3, RPS3, DDI2, HGH1, TRIM8, EIF2S3, RPIA, BRD9, UQCC3, ELAC2, ABCF1, FBXO45, RPSA, GYG1, NUFIP1, SRSF7, POLR3K, SLC6A6, GTF3A,
PNN, MYCLP1, CIAO1, ADPGK, KLHL18, SFXN4, MRPL41, SETSIP, FAM216A, IRF2BP2, URB2, SET, HACD3, TTC19, PNPLA2, RPS25, PM20D2, PMPCA, GOT2, SSB, NSUN4, CSPG5, LHX6, NMT2, MID1IP1,
SERPINF1, BPNT2, TFB2M, TAF4B, PSMG1, PSMG3, MOAP1, DIMT1, GART, HSP90B1, CDC123, CSNK2A1, RRP1B, PGAM5, DDX41, SLC39A4, URGCP, KRTCAP2, ATIC, FDXACB1, BBC3, METAP2, HNRNPU, TCOF1, ABCE1,
ALG3, RPUSD2, USP36, RPS10, ATP5MK, NUTF2, MANEAL, NANP, UTP25, OXSR1, MRPL57, TBC1D24, KIF2A, RBM3, BTF3L4, MTERF1, ZNF296, UQCRH, NAT9, PDP2, DCAF13, COQ8A, CLNS1A, RPS2, JMY,
PDHA1, THAP12, MRPS2, TOMM6, HSPE1, NOM1, QTRT2, ENTREP3, MCRIP2, PRMT1, TFAP4, TWNK, ADSL, RRS1, RPS28, COA4, MEIOB, TSEN54, MRPS30, SCD, SCAMP3, CBX3, MTFP1, EIF4E, ATXN7L3,
PTPMT1, PTGR3, NAF1, NANOS1, TNFRSF21, LAP3, TMEM138, POLR1C, BCL6B, VEGFA, LONRF1, HSPD1, PAK1IP1, TRIM35, TIGD5, KTI12, RPL5, RNF44, CAMKK1, ZC3H14, NAA11, SPRYD4, SNU13, METTL16, ZDHHC9,
PGP, RPL39, MRPL36, SIX1, SMS, SLC39A14, RPL26L1, RAC3, ESF1, EHMT2, TRMT6, NFIB, TRIT1, ATAD3B, MGST1, SKI, NOP14, ZNF146, ADAM17, HBA1, NDUFS5, TOMM22, POLR2H, LAPTM4B, NDUFAB1,
RPL34, RPL37A, E2F5, GRINA, UCHL3, SUB1, GAPDH, GFUS, RTL8A, MTLN, ENOPH1, EPOP, IRF2BPL, ALKBH2, GLRX5
